microRNA set: Anapc1
Species: Mus musculus
Database: miEAA, miRTarBase mature

microRNAs (2):
mmu-miR-136-5p, mmu-miR-425-5p
